# USF2 (upstream transcription factor 2, c-fos interacting)

Organism: Homo sapiens
Source: ChEA3 tissue library, colon
Content: genes co-expressed with the factor in samples of this tissue

Co-expressed genes (300):
UBXN6, CSK, HDAC10, FBRS, USP20, ALDH16A1, EML3, PRR14, ABHD17A, OTUD5, NOP53, TYK2, ARHGAP4, VAMP2, RXRB, DGKZ, TMEM259, LSM10, RASSF1, TAF10, CLCN7, RNPEPL1, MXD4, RNF44, PHF1,
SEPTIN9, PRKD2, HEXD, ARHGEF1, OGFR, LRCH4, PPP6R1, BTBD2, TNK2, TMC6, PLEKHM2, RGL2, CCM2, RING1, MAP2K7, GRK6, CRTC2, GNB2, SNRNP70, ZNF865, RBM38, SIPA1, DENND4B, ARPC1B, GRK2,
PCED1A, RNF31, ARHGAP45, AKAP17A, LMF2, FAM89B, MAP3K11, PBX2, FAM193B, PARP10, RASAL3, MAF1, FLOT2, CSNK1G2, CRTC1, ANKRD13D, RP4-583P15.15, PPP6R2, SSBP4, RARA, ZNF276, EGLN2, SLC25A28, DEF6, NADK,
FLOT1, ZFTRAF1, HDAC7, TAFAZZIN, RHOT2, UNC93B1, CARMIL2, CLASRP, DBNL, MBOAT7, RNF10, ARRDC2, MIB2, PACS1, AGER, CIRBP, GIGYF1, STX10, RASGRP2, SAP25, SART1, KMT2B, TBC1D10C, TLE5, SUN2,
RNF166, IRF3, PRKACA, ABTB1, SELENOO, TRBC2, ACAP1, CTDNEP1, CTBP1, USP21, ZNF524, HLA-A, VSIR, RNF220, MAP2K2, HCLS1, ULK1, COTL1, STK10, FBRSL1, TRBC1, ARF5, CARD11, VPS28, ARFGAP2,
ORAI1, CTDSP1, SEPTIN1, PAXX, GPSM3, ATP13A1, FASTK, LTB, REXO1, NPEPL1, RFX1, PLEKHO2, SHFL, TSC22D4, MBD6, TINF2, FAAP100, PPM1M, YPEL3, EFHD2, SLC44A2, ANAPC2, CCND3, PCP2, MAL,
PYGO2, P2RY8, AMDHD2, MLLT6, GSDMD, STK11, MARCHF9, CYBC1, CIC, GTPBP6, SASH3, AIP, DPP7, CDIPT, IRF5, ARAP1, INPPL1, TMEM86B, CCDC88B, SH2B2, BTK, AKNA, WDTC1, ITGAL, FAM229A,
TRAC, BIN1, CRIP3, CD37, HLA-E, PTOV1, PNPLA6, HLA-C, CD2BP2, EVL, TADA3, R3HDM4, SEMA4D, CORO1A, PLCB2, KLRB1, NSUN5P2, ARHGAP30, LCK, CXCR5, RXRA, CBFA2T3, NCF1B, EIF3G, SLC12A9,
UBXN1, LINGO3, VAV1, PFDN5, FMNL1, WBP2, SH3BP5L, ABCA7, FAM78A, P2RX5, PIK3IP1, GRAMD1A, KCNAB2, IGHD, TRIR, KLF2, IQSEC1, NR1H2, RIN3, ARRB2, RP11-1094M14.8, CCDC22, RPS11, RHOG, POLG,
STAT5B, TBC1D25, ADGRE5, GIMAP1-GIMAP5, MOB2, XKR8, RBM10, MGAT1, TFEB, LAPTM5, TUBGCP6, S1PR4, GZMM, FZR1, LDLRAP1, STARD3, VPS26B, PLA2G4B, DEF8, ZDHHC18, PTK2B, INO80B-WBP1, MOB3A, RASA3, GPX1,
BTN3A1, ZNF467, SF1, TCF7, STRN4, MYO9B, TRBV7-9, CNN2, TBC1D10B, ICAM3, RFNG, SNN, PNMA3, RAB24, LZTR1, PPP1R18, BICRA, DENND3, MGRN1, PRKCD, PCIF1, TNFRSF1B, CDC42SE1, AGAP2, SHKBP1,
MRTFA, ATG16L2, CDC34, CD53, MSL1, JAK3, CDK11B, LFNG, ZMIZ2, ATG4B, PIK3CD, ARHGDIB, AC002398.9, PREX1, FCMR, ADAM8, CORO7, STAT5A, FGD3, TCAP, PRKCB, FLII, TRAV12-1, GSK3A, PTPN6
